microRNA set: GGAAUGU
Species: Rattus norvegicus
Database: miEAA, miRBase Seed family mature

microRNAs (3):
- rno-miR-1-3p
- rno-miR-1b
- rno-miR-206-3p
